# GO0032587 ruffle membrane

Organism: Homo sapiens
Source: miEAA, miRWalk GO mature

microRNAs (100):
hsa-miR-21-5p hsa-miR-615-3p hsa-miR-32-5p hsa-miR-22-3p hsa-miR-324-5p hsa-miR-186-5p hsa-miR-30d-5p hsa-miR-27a-3p hsa-miR-375-3p hsa-miR-320a-3p hsa-miR-25-3p hsa-miR-194-5p hsa-miR-92a-3p hsa-miR-30a-5p hsa-miR-106b-3p hsa-miR-423-3p hsa-miR-146b-5p hsa-miR-181a-5p hsa-let-7e-5p hsa-miR-93-5p hsa-miR-183-5p hsa-miR-16-5p hsa-miR-1180-3p hsa-miR-145-5p hsa-miR-328-3p
hsa-miR-10a-5p hsa-miR-324-3p hsa-miR-200c-3p hsa-miR-31-3p hsa-miR-769-5p hsa-miR-125b-5p hsa-miR-1-3p hsa-miR-652-3p hsa-miR-143-3p hsa-miR-193b-3p hsa-miR-363-3p hsa-miR-23b-3p hsa-miR-769-3p hsa-miR-148a-3p hsa-miR-98-5p hsa-miR-940 hsa-miR-185-5p hsa-miR-126-3p hsa-miR-2116-3p hsa-miR-27b-3p hsa-miR-192-5p hsa-miR-149-5p hsa-miR-34a-5p hsa-miR-484 hsa-miR-9-3p
hsa-miR-1229-3p hsa-miR-331-3p hsa-miR-100-5p hsa-miR-31-5p hsa-miR-744-5p hsa-miR-20a-5p hsa-miR-135b-5p hsa-miR-30c-5p hsa-miR-1226-3p hsa-miR-148b-3p hsa-miR-326 hsa-miR-210-3p hsa-miR-26b-5p hsa-miR-96-5p hsa-miR-590-3p hsa-miR-221-3p hsa-miR-215-5p hsa-miR-17-5p hsa-miR-10b-5p hsa-miR-132-3p hsa-miR-335-5p hsa-miR-196b-3p hsa-miR-760 hsa-miR-135a-5p hsa-miR-30e-3p
hsa-miR-1301-3p hsa-miR-18a-5p hsa-miR-106b-5p hsa-miR-9-5p hsa-miR-155-5p hsa-miR-222-3p hsa-miR-182-5p hsa-miR-877-3p hsa-miR-18a-3p hsa-mir-31 hsa-miR-296-3p hsa-miR-320c hsa-miR-142-3p hsa-let-7a-5p hsa-miR-520a-3p hsa-miR-122-5p hsa-miR-101-3p hsa-miR-125a-5p hsa-miR-133a-3p hsa-miR-124-3p hsa-miR-92b-3p hsa-miR-204-5p hsa-let-7b-5p hsa-miR-15b-5p hsa-miR-99b-5p
